Disease: Barrett's adenocarcinoma
Species: Homo sapiens
Database: Rat Genome Database disease ontology annotations
Identifier: DOID:7941
Synonyms: adenocarcinoma arising in Barrett's mucosa; Barrett adenocarcinoma
Parent terms: is a esophagus adenocarcinoma
Evidence codes: IDA direct assay; IEP expression pattern

Genes annotated directly (3):
- CYP26A1 (cytochrome P450 family 26 subfamily A member 1): IEP PMID:18059332
- GPX3 (glutathione peroxidase 3): IDA PMID:16229808; IDA PMID:18664505
- GPX7 (glutathione peroxidase 7): IDA PMID:18664505
